Organism: Homo sapiens
Source: Harmonizome dataset HPO Gene-Disease Associations
Set type: phenotype
Association: gene-phenotype associations by mapping disease genes to disease phenotypes
Measurement: association by data aggregation

Genes (19):
- BRAF (B-Raf proto-oncogene, serine/threonine kinase)
- CCDC22 (CCC complex scaffolding subunit CCDC22)
- CHL1 (cell adhesion molecule L1 like)
- CNTN4 (contactin 4)
- CRBN (cereblon)
- DHCR7 (7-dehydrocholesterol reductase)
- EVC (EvC ciliary complex subunit 1)
- EVC2 (EvC ciliary complex subunit 2)
- FLNA (filamin A)
- FOXF1 (forkhead box F1)
- GATA1 (GATA binding protein 1)
- GATA4 (GATA binding protein 4)
- GDF1 (growth differentiation factor 1)
- HYLS1 (HYLS1 centriolar and ciliogenesis associated)
- KAT6B (lysine acetyltransferase 6B)
- PTPN11 (protein tyrosine phosphatase non-receptor type 11)
- RAF1 (Raf-1 proto-oncogene, serine/threonine kinase)
- TBX5 (T-box transcription factor 5)
- WASHC5 (WASH complex subunit 5)

Gene list: complete atrioventricular canal defect
A congenital heart defect characteizred by a specific combination of heart defects with a common atrioventricular valve, primum atrial septal defect and inlet ventricular septal defect. (Human Phenotype Ontology, HP_0001674)
Link: http://compbio.charite.de/hpoweb/showterm?id=HP:0001674
